microRNA set: CCUGCUG
Species: Sus scrofa
Database: miEAA, miRBase Seed family mature

microRNAs (1):
- ssc-miR-370
